PRKCH
Homo sapiens, miEAA, NPInter mature

microRNAs (2):
hsa-miR-362-5p, hsa-miR-500b-5p
